# cilium-dependent cell motility

Organism: Mus musculus
Source: Gene Ontology annotations
Aspect: biological process
Evidence codes: IBA biological aspect of ancestor; IEA electronic annotation; IMP mutant phenotype; ISO sequence orthology; ISS sequence or structural similarity

Cell motility due to the motion of one or more eukaryotic cilia. A eukaryotic cilium is a specialized organelle that consists of a filiform extrusion of the cell surface. Each cilium is bounded by an extrusion of the cytoplasmic (plasma) membrane, and contains a regular longitudinal array of microtubules, anchored basally in a centriole.

Genes annotated directly (8):
- Dnaaf2 (dynein, axonemal assembly factor 2): involved in, ISS; IBA; IEA; ISO
- Drc1 (dynein regulatory complex subunit 1): involved in, ISS; IBA; IEA; ISO
- Rfx3 (regulatory factor X, 3 (influences HLA class II expression)): involved in, IMP PMID:19671664
- Dnah2 (dynein, axonemal, heavy chain 2): involved in, ISS; ISO
- Drc2 (dynein regulatory complex subunit 2): involved in, IBA
- Efhc1 (EF-hand domain (C-terminal) containing 1): involved in, IBA
- Ccdc39 (coiled-coil domain containing 39): involved in, ISS; IBA; IEA; ISO
- Ift46 (intraflagellar transport 46): acts upstream of or within, ISO PMID:17312020

Further genes annotated to more specific terms (245):
Ccdc146, Smcp, Spem3, Cep70, Cimip2a, Tekt3, Rsph4a, Misfa, Cfap210, Slc9b1, Spag6l, Pierce2, Catsperg2, Chrna7, Cfap141, Cfap144, Spmip8, Ribc1, Bbof1, Cfap276, Spef2, Tnp2, Catsperq, Cfap77, Septin4,
Lrrc46, Cfap251, Tbc1d21, Spaca9, Cfap44, Catsperz, Ribc2, Cfap206, Dnah8, Cfap65, Akap4, Cfap57, Cimip2b, Dnaja1, Ldhc, Efhb, Cabs1, Prm3, Dnah6, Nme7, Spmip9, Wt1, Met, Ddx4, Vdac3,
Dync2h1, Dnah12, Pierce1, Dnaaf5, Rsph3b, Ube2b, Tubb4b, Ttc21a, Pgk2, Ly6k, Cyb5d1, Nsun7, Cep78, Tekt5, Mns1, Ccdc40, Capstert, Catsper1, Cfap107, Dnaaf11, Dnali1, Insl6, Rsph9, Tnp1, Dnhd1,
Atp2b4, Ccdc188, Rsph3a, Dnah9, Rsph1, Garin5a, Cimap1a, Ccnyl1, Tle6, Dusp3, Catspere2, Pfn4, Bbs2, Klc3, Dnah7c, Dnah10, Dzip1, Cfap97d1, Drc5, Efcab6, Cfap126, Adcy3, Nme8, Dnah3, Enkur,
Cfap157, Celf3, Ttc12, Slc22a16, Cfap52, Catsper2, Spem1, Spag8, Armc2, Ccdc38, Tmf1, Cfap68, Cfap53, Slc9b2, Lrrc23, Cimip2c, Pldi, Ttll1, Ttll8, Spag16, Pla2g3, Armc12, Cfap161, Catsper4, Inpp5b,
Dnai3, Catsperd, Dnah17, H1f6, Odad3, Dynll2, Ing2, Tektip1, Slirp, Cfap46, Meig1, Drc7, Cfap45, Dydc1, Rsph14, Septin12, Fam170a, Gapdhs, Nme5, Garin5b, Cfap47, Tekt4, Mfsd6l, Tmem232, Cep131,
Qrich2, Adam3, Ttll3, Tekt2, Tssk6, Nphp4, Neurl1a, Yif1b, Rhox5, Catspere1, Dnah7a, Eno4, Dnaaf6rt, Catsper3, Catsperh, Sord, Ccdc183, Cfap95, Drc4, Slc22a14, Garin3, Tex101, Iqub, Dnaaf6, Efcab9,
Tssk4, Cacna1e, Dpcd, Fsip2, Atp1a4, Dnah1, Ints13, Taf7l, Zmynd12, Dnah7b, Cfap54, Saxo4, Iqcn, Cfap20, Ropn1l, Cfap90, Rsph6a, Apob, Armc3, Ift88, AU040320, Cfap69, Spmip6, Gk2, Tektl1,
Ttll5, Hoatz, Akap3, Rabl2, Cabcoco1, Garin2, Cep128, Pltp, Vps13a, Spmip11, Cfap58, Cfap43, Dusp21, Dnah11, Cfap61, Lztfl1, Dnah14, Tekt1, Poc1b, Cfap70, Txndc2, Tpgs1, Ccdc181, Ropn1, Ash1l,
Spmip10, Pacrg, Tuba1a, Cfap119, Mycbpap, Spmip5, Dnajb13, Slco6c1, Slc9c1, Bbs4, Efhc2, Spata33, Dnai1, Ift81, Catsperb, Pdcl2, Iqcg, Ccdc159, Dnah5, Prss55

Identifier: GO:0060285
Synonyms: cilium cell motility; microtubule-based flagellar cell motility
Parent terms: is a cilium or flagellum-dependent cell motility
Child terms with annotated genes: flagellated sperm motility (238); cilium movement involved in cell motility (249)
